Organism: Homo sapiens
Source: Harmonizome dataset CCLE Cell Line Gene Expression Profiles
Set type: cell line
Association: gene-cell line associations by differential expression of gene across cell lines
Measurement: gene expression by microarray

High expression (192):
REN WDFY2 PRSS21 UBAC2-AS1 SUGT1 HOXA6 LOC100506497 CDK15 HYAL4 INSL6 SPAG5 FABP4 ACADVL HOXA7 CRYGN ZC2HC1A PIGS LYPD6B NR1H3 FOXR1 TRAPPC4 KLF12 LOC100506289 TMEM145 CKAP2
ATG4B SLC38A4 PROKR2 LINC00326 DEFB125 TP53BP1 HHATL WDR25 GPR20 HS6ST3 C15orf32 RBMY2FP SERPINF1 UTP14C PPARG LOC285095 INTS6 CCDC152 STX1B KAZALD1 FLJ13224 CDH12 TSPYL3 POU6F2 LPCAT3
HADHA MCF2 HCAR1 LTB4R2 LIPE DARS2 FRMD8P1 CPLX1 NOL4L LYPD6 TRPV2 COA1 RGS1 CRH POLDIP2 SLC17A2 GOT1 BPIFB6 CEACAM4 PITX2 AURKB RILP MAGI1 BORA BMP5
H2AJ SLC5A12 FOXL1 LOC728819 NEURL2 BRS3 ADAMTS9-AS2 CACNA2D4 NDST4 ENDOG WRAP53 ACTL7A MED31 FRMD7 ZP2 CDKN2B AP3B2 NEK3 IQCF2 CDADC1 DDX11 MAPK8IP2 GRIN2B CLEC2L VENTX
DLX1 SCP2D1 B3GALT1 HAPLN2 WDR86 NOS3 CATSPERD POFUT1 SMAD6 STX1A C7 ETFB ZMYM5 HOXA5 LINC00324 UVRAG-DT KLHL3 CA5A NMRK2 PITPNA BEND2 DLEU1 GRM3 PDE8B CTXN3
LIPG IFNA16 CYB5D2 TRAPPC1 LARS2 TRIL COPS8 C11orf86 HSD17B12 PDZD9 LOC728084 CYP1A2 CCNB2 FAM219B LMAN1L EMC6 CDK1 ANKRD53 SHPK OPRD1 MEIG1 DHRS7B PCK1 NANOS2 PCDH11X
SAXO4 HEPACAM SLC1A7 DUSP9 GOLGA7B TMEM223 FOXP1 WNT8B MRPL51 PHOSPHO1 DLST TMIGD2 IGF2BP3 CHRM1 MPDU1 KCNQ1OT1 PNMT SLC25A3 FBXL15 ASB6 ZIC4 SHISA3 GSX2 INCENP CFAP46
LOC644135 ARL6IP5 TSPO2 SPRY4 ABCC4 HOXA11 LSAMP-AS1 DTYMK KLRC3 PEMT LOC100128164 UBAC2 FAM110D KIAA0586 PDLIM5 LIPF ELAC2

Low expression (90):
- ARL8A (ARF like GTPase 8A)
- LINC00474 (long independently transcribed non-coding RNA 474)
- LOC93622
- HSPA13 (heat shock protein family A (Hsp70) member 13)
- CC2D1A (coiled-coil and C2 domain containing 1A)
- REXO6P (RNA exonuclease 6, pseudogene)
- CCDC177 (coiled-coil domain containing 177)
- TRAV13-1 (T cell receptor alpha variable 13-1)
- PPP1R15B (protein phosphatase 1 regulatory subunit 15B)
- USP25 (ubiquitin specific peptidase 25)
- PDXDC1 (pyridoxal dependent decarboxylase domain containing 1)
- THBS4 (thrombospondin 4)
- WDR45B (WD repeat domain 45B)
- ARFGAP3 (ARF GTPase activating protein 3)
- PPP1R13B (protein phosphatase 1 regulatory subunit 13B)
- TRIM69 (tripartite motif containing 69)
- PDCD1LG2 (programmed cell death 1 ligand 2)
- DMBX1 (diencephalon/mesencephalon homeobox 1)
- PSPH (phosphoserine phosphatase)
- THAP1 (THAP domain containing 1)
- ALDH1L1 (aldehyde dehydrogenase 1 family member L1)
- ABCB10 (ATP binding cassette subfamily B member 10)
- SCOC (short coiled-coil protein)
- ST6GAL2 (ST6 beta-galactoside alpha-2,6-sialyltransferase 2)
- KIR3DL1 (killer cell immunoglobulin like receptor, three Ig domains and long cytoplasmic tail 1)
- NPLOC4 (NPL4 homolog, ubiquitin recognition factor)
- ADIPOR1 (adiponectin receptor 1)
- HIPK1 (homeodomain interacting protein kinase 1)
- SNX11 (sorting nexin 11)
- FMR1 (fragile X messenger ribonucleoprotein 1)
- SMR3A (submaxillary gland androgen regulated protein 3A)
- SLC35A1 (solute carrier family 35 member A1)
- VAMP7 (vesicle associated membrane protein 7)
- DAND5 (DAN domain BMP antagonist family member 5)
- UTP25 (UTP25 small subunit processome component)
- TBC1D20 (TBC1 domain family member 20)
- SCGB2A1 (secretoglobin family 2A member 1)
- DNAJC16 (DnaJ heat shock protein family (Hsp40) member C16)
- NKAP (NFKB activating protein)
- STK35 (serine/threonine kinase 35)
- MIER3 (MIER family member 3)
- VEGFA (vascular endothelial growth factor A)
- CNOT12 (CCR4-NOT transcription complex subunit 12)
- HOOK3 (hook microtubule tethering protein 3)
- BICRAL (BICRA like chromatin remodeling complex associated protein)
- CCAR2 (cell cycle and apoptosis regulator 2)
- WNK2 (WNK lysine deficient protein kinase 2)
- UBQLNL (ubiquilin like)
- SLC9A6 (solute carrier family 9 member A6)
- GOLGA3 (golgin A3)
- FCRL1 (Fc receptor like 1)
- SPAG8 (sperm associated antigen 8)
- CNNM4 (cyclin and CBS domain divalent metal cation transport mediator 4)
- VSNL1 (visinin like 1)
- SPATA31G1 (SPATA31 subfamily G member 1)
- CMTR2 (cap methyltransferase 2)
- ANKRD13C (ankyrin repeat domain 13C)
- ZNF554 (zinc finger protein 554)
- TRANK1 (tetratricopeptide repeat and ankyrin repeat containing 1)
- FAM99B (family with sequence similarity 99 member B)
- ACSS3 (acyl-CoA synthetase short chain family member 3)
- MAP3K2 (mitogen-activated protein kinase kinase kinase 2)
- SLC6A16 (solute carrier family 6 member 16)
- PLD6 (phospholipase D family member 6)
- KIR2DL4 (killer cell immunoglobulin like receptor, two Ig domains and long cytoplasmic tail 4)
- TMC1 (transmembrane channel like 1)
- CMKLR2 (chemerin chemokine-like receptor 2)
- TTTY10 (testis expressed transcript, Y-linked 10)
- GLYATL1 (glycine-N-acyltransferase like 1)
- PTP4A1 (protein tyrosine phosphatase 4A1)
- SP140 (SP140 nuclear body protein)
- TRIM37 (tripartite motif containing 37)
- NLRP10 (NLR family pyrin domain containing 10)
- RNF8 (ring finger protein 8)
- FABP7 (fatty acid binding protein 7)
- EXOC8 (exocyst complex component 8)
- CC2D1B (coiled-coil and C2 domain containing 1B)
- BCAS2 (BCAS2 pre-mRNA processing factor)
- DNAH14 (dynein axonemal heavy chain 14)
- IL10RB (interleukin 10 receptor subunit beta)
- PRSS27 (serine protease 27)
- KIAA0930 (KIAA0930)
- HAL (histidine ammonia-lyase)
- FBXL20 (F-box and leucine rich repeat protein 20)
- VPS16 (VPS16 core subunit of CORVET and HOPS complexes)
- RIC3 (RIC3 acetylcholine receptor chaperone)
- SP8 (Sp8 transcription factor)
- ANGEL2 (angel homolog 2)
- IL9 (interleukin 9)
- ZXDB (zinc finger X-linked duplicated B)

Gene set: CALU6
